# cellular response to lithium ion

Organism: Mus musculus
Source: Gene Ontology annotations
Aspect: biological process
Evidence codes: IBA biological aspect of ancestor; IDA direct assay; IEA electronic annotation; IMP mutant phenotype; ISO sequence orthology

Any process that results in a change in state or activity of a cell (in terms of movement, secretion, enzyme production, gene expression, etc.) as a result of a lithium (Li+) ion stimulus.

Genes annotated directly (16):
- Adcy7 (adenylate cyclase 7): involved in, IDA PMID:18205980
- Calr (calreticulin): involved in, IEA
- Cdh1 (cadherin 1): involved in, ISO
- Cdkn1b (cyclin dependent kinase inhibitor 1B): acts upstream of or within, ISO PMID:19056892
- Cebpa (CCAAT/enhancer binding protein alpha): acts upstream of or within, IDA PMID:15673614
- Fabp4 (fatty acid binding protein 4, adipocyte): acts upstream of or within, IDA PMID:15673614
- Fas (Fas cell surface death receptor): acts upstream of or within, IMP (occurs in CNS neuron (sensu Vertebrata); occurs in brain) PMID:20530871
- Gsk3a (glycogen synthase kinase 3 alpha): acts upstream of or within, IDA PMID:15673614
- Id2 (inhibitor of DNA binding 2): acts upstream of or within, IDA PMID:18367557
- Myog (myogenin): acts upstream of or within, IDA PMID:15673614
- Nfatc3 (nuclear factor of activated T cells, cytoplasmic, calcineurin dependent 3): acts upstream of or within, IDA (occurs in CNS neuron (sensu Vertebrata); occurs in brain) PMID:20530871
- Nfatc4 (nuclear factor of activated T cells, cytoplasmic, calcineurin dependent 4): acts upstream of or within, IDA (occurs in CNS neuron (sensu Vertebrata); occurs in brain) PMID:20530871
- Pparg (peroxisome proliferator activated receptor gamma): acts upstream of or within, IDA PMID:15673614
- Shh (sonic hedgehog signaling molecule): acts upstream of or within, IDA PMID:17284610
- Slc13a2 (solute carrier family 13 (sodium-dependent dicarboxylate transporter), member 2): involved in, IBA; ISO; IEA
- Slc13a5 (solute carrier family 13 (sodium-dependent citrate transporter), member 5): involved in, IDA PMID:26324167; IEA; ISO

Identifier: GO:0071285
Parent terms: is a response to lithium ion; is a cellular response to metal ion
